Organism: Caenorhabditis elegans
Source: Alliance of Genome Resources disease annotations
Evidence codes: IEA electronic annotation

Associated genes (1):
- dop-1 (Dopamine receptor 1): marker via orthology, IEA based on DRD5 (Hsa)

Further genes annotated to more specific terms (195):
aat-1, aat-2, aat-3, abt-4, adsl-1, age-1, agns-1, aldo-1, aldo-2, alh-1, alh-3, amx-2, apa-2, aps-2, atx-2, B0281.5, B0281.6, bcl-11, C40A11.2, C40A11.3, C40A11.4, C40A11.6, C40A11.7, cbp-1, ceh-13,
ceh-16, cest-7, chd-1, chd-7, cnt-2, cor-1, cul-3, dab-1, daf-12, daf-18, dat-1, dlg-1, dyn-1, efr-3, egl-19, elpc-2, epac-1, F11E6.8, F22E5.12, F22E5.6, F22E5.8, F37A8.5, F49D11.10, F53E2.2, F59F5.3,
fkh-2, fkh-7, frm-4, gab-1, gbh-2, gex-2, gldi-2, grd-1, grd-11, grd-2, gst-10, gst-19, gst-23, hmp-2, hog-1, hpo-29, hsp-60, hst-1, ife-1, ife-2, ife-3, ife-5, itr-1, jac-1, jhdm-1,
jmjd-2, K02F3.2, K02F6.5, K02F6.8, K03B8.6, K09A9.6, kin-18, klp-11, kqt-1, lad-2, lam-1, lam-2, let-526, let-60, lgc-36, lgc-37, lin-2, lin-59, mbk-1, mef-2, met-2, metr-1, mgl-3, mls-1, mocs-1,
mod-5, mpk-1, nhr-48, nhx-5, nlg-1, nlr-1, nmr-1, nova-1, npr-24, npr-28, nre-1, nrx-1, nsf-1, ntr-1, ntr-2, pak-1, pash-1, pat-2, pdk-1, pgrn-1, pisy-1, pph-4.1, pph-4.2, prkl-1, ptr-11,
ptr-12, ptr-13, ptr-14, ptr-15, ptr-16, ptr-17, ptr-18, ptr-20, ptr-21, ptr-22, ptr-3, ptr-4, ptr-5, ptr-8, qua-1, rbf-1, rbr-2, rib-1, row-1, rpl-10L, rrc-1, rsp-7, sad-1, sam-10, scm-1,
sdz-35, sec-12, sel-2, ser-1, set-28, set-4, shl-1, shn-1, snb-1, snn-1, spc-1, T05E12.3, T08G3.13, tbx-7, tbx-9, tph-1, trp-2, tufm-1, unc-10, unc-25, unc-29, unc-31, unc-38, unc-43, unc-44,
unc-49, unc-63, vab-3, vrk-1, wdfy-3, wrt-1, wrt-4, wrt-6, wrt-7, wrt-8, Y47D3A.21, Y67D2.2, ZC239.14, ZC239.15, ZC239.16, ZC239.17, ZC239.3, ZC239.4, ZC239.5, ZK632.14

Disease: pervasive developmental disorder
A developmental disorder of mental health that refers to a group of five disorders characterized by impairments in socialization and communication, as well as restricted interests and repetitive behaviors.
Identifier: DOID:0060040
Synonyms: pervasive child development disorders; pervasive development disorder; pervasive development disorders
Parent terms: is a developmental disorder of mental health; is a Neurodevelopmental Disorders
Child terms with annotated genes: autism spectrum disorder (194); congenital variant of Rett syndrome (1); Rett syndrome (1)
